Organism: Schizosaccharomyces pombe
Source: PomBase single-locus phenotype annotations

Genes whose perturbation gives this phenotype (11):
- twf1 (twinfilin): twf1delta (deletion, microscopy) PMID:15743909
- nak1 (PAK-like kinase Nak1): nak1+ (wild_type, Knockdown, microscopy) PMID:15615784; orb3-167 (nucleotide_mutation, Not assayed or wild type, Western blot assay) PMID:19808887
- fim1 (fimbrin): fim1-A2 (partial_amino_acid_deletion, Not assayed or wild type, microscopy) PMID:21642440
- myo1 (myosin I myo1): myo1-IQ2-AA (amino_acid_mutation, Not assayed or wild type, microscopy) PMID:21693583
- wsp1 (actin assembly factor): wsp1+ (wild_type, Overexpression, microscopy) PMID:15615784; wsp1delta (deletion, microscopy) PMID:21885283
- vrp1 (verprolin): vrp1delta (deletion, microscopy) PMID:16087707
- pik1 (1-phosphatidylinositol 4-kinase Pik1): pik1-R838A (amino_acid_mutation, Not assayed or wild type, gel electrophoresis) PMID:21693583
- acp2 (F-actin-capping protein beta subunit acp2): acp2delta (deletion, microscopy) PMID:31495586
- ank1 (ankyrin repeat-containing protein): ank1delta (deletion, microscopy) PMID:37531259
- cdc8 (tropomyosin): cdc8-27 (amino_acid_mutation, Not assayed or wild type, microscopy) PMID:20705471
- hob1 (BAR adaptor protein Hob1): hob1delta (deletion, microscopy) PMID:15615784

Phenotype: normal protein localization to actin cortical patch
A cell phenotype observed in the vegetative growth phase of the life cycle in which the localization of a protein to actin cortical patches is normal (i.e. indistinguishable from wild type).
Identifier: FYPO:0000744
Synonyms: normal protein localisation to actin cortical patch; normal protein localization to actin cortical patch during vegetative growth; normal protein localization to actin patch; normal protein localization to F-actin patch
Parent terms: is a normal protein localization during vegetative growth
